CORUM Protein Complexes
Organism: Homo sapiens
Source: Harmonizome
Proteins participating in complexes by manual literature curation

## SMAD3-SMAD4-FOXO4 complex
Genes: FOXO4, SMAD3, SMAD4

## Sirpa-Pik3cg complex
Genes: PIK3CG, SIRPA

## Itgb1-Rap1a-Prkd1 complex
Genes: ITGB1, PRKD1, RAP1A

## ITGB5-ITGAV-VTN complex
Genes: ITGAV, ITGB5, VTN

## IL12A-IL12B-IL12RB1 complex
Genes: IL12A, IL12B, IL12RB1

## ITGA4-ITGB1 complex
Genes: ITGA4, ITGB1

## LMO4-BRCA1-CTIP-LDB1 complex
Genes: BRCA1, LDB1, LMO4, RBBP8

## KCNQ1 macromolecular complex
Genes: AKAP9, KCNQ1, PPP1CB, PRKACB

## EED-EZH2 complex
Genes: AEBP2, EED, EZH2, RBBP4, SUZ12

## CDC2-CCNB1-PTCH1 complex
Genes: CCNB1, CDK1, PTCH1

## APH1A-PSEN1-NCSTN complex
Genes: APH1A, NCSTN, PSEN1

## ITGA6-ITGB4 complex
Genes: ITGA6, ITGB4

## Slam-SAP-SHIP complex
Genes: INPP5D, SH2D1A, SLAMF1

## Arnt-Sim1 complex
Genes: ARNT, SIM1

## Src1-Ep300-Crebbp complex
Genes: CREBBP, EP300, NCOA1

## ITGAV-ITGB6-TGFB3 complex
Genes: ITGAV, ITGB6, TGFB3

## WDR5-ASH2L-RBBP5-MLL2 complex
Genes: ASH2L, KMT2D, RBBP5, WDR5

## SMN complex (GEMIN5,4,3), SMN-independent intermediate
Genes: DDX20, GEMIN4, GEMIN5

## KSR1 homooligomer complex
Genes: KSR1

## ATR-ATRIP complex
A protein complex that contains the protein kinase ATR and ATR-interacting protein (ATRIP) and binds single-stranded DNA; ssDNA binding affinity is increased in the presence of replication protein A. (Gene Ontology, GO_0070310)
Genes: ATR, ATRIP

## LMO4-gp130 complex
Genes: IL6ST, JAK1, LMO4, PTPN11, SOCS3

## VHL-TBP1-HIF1A complex
Genes: HIF1A, PSMC3, VHL

## p97/VCP homohexamer complex
Genes: VCP

## CIN85-CBL complex
Genes: CBL, SH3KBP1

## NUMB-TP53-MDM2 complex
Genes: MDM2, NUMB, TP53

## Smad3-Smad4 complex
A heteromeric SMAD protein complex that contains SMAD3 and SMAD4. (Gene Ontology, GO_0071146)
Genes: SMAD3, SMAD4

## Tetrameric COG subcomplex
Genes: COG5, COG6, COG7, COG8

## Arnt-Sim2 complex
Genes: ARNT, SIM2

## ITGAV-ITGB1-SPP1 complex
A protein complex that consists of an alphav-beta1 integrin complex bound to osteopontin. (Gene Ontology, GO_0070030)
Genes: ITGAV, ITGB1, SPP1

## p19-Cdk6 complex
Genes: CDK6, CDKN2D

